Organism: Homo sapiens
Source: Harmonizome dataset Pathway Commons Protein-Protein Interactions
Set type: interacting protein
Association: protein-protein associations from low-throughput or high-throughput protein-protein interaction data
Measurement: association by data aggregation

Genes (812):
A1CF, ABCF1, ABRAXAS1, ABRAXAS2, ABT1, ACACA, ACIN1, ACLY, ACOT9, ACTA1, ACTB, ACTBL2, ADD1, ADD3, AGBL1, AIFM1, AIMP1, AIMP2, AKAP1, AKAP8, ALB, ALYREF, ANXA2, AP2A1, AP3B1,
AP3D1, AP3M1, AP3S1, APEX1, API5, APLP1, ARFGEF1, ARHGAP32, ARPC5, ARR3, ARRB1, ARRB2, ASF1A, ASH2L, ASPH, ATAD3A, ATIC, ATP5F1A, ATP5F1C, ATP5F1D, ATP5PB, ATP5PD, AUH, BABAM1, BABAM2,
BACC1, BACH2, BAG5, BANF1, BARD1, BCAS2, BCLAF1, BMS1, BPTF, BRCC3, BUD23, BYSL, C19orf53, C1orf35, C1QBP, CADM1, CALD1, CALM1, CAPRIN1, CAPZA1, CAPZB, CASK, CAVIN1, CAVIN3, CCAR1,
CCDC124, CCDC86, CCNA2, CCT2, CCT3, CCT4, CCT5, CCT6A, CCT7, CCT8, CDC42, CDC5L, CDK1, CDK2AP1, CFL1, CHCHD1, CHLSN, CHMP2B, CIRBP, CKAP4, CKAP5, CLNS1A, CLPB, CLTA, CLTC,
CNP, COBLL1, COPS2, CPLX1, CPNE1, CPNE8, CPSF1, CPSF2, CPSF6, CPSF7, CPT1A, CSDE1, CSN2, CSNK2A1, CSNK2A2, CSNK2B, CSTF3, CTCF, CTNND1, CTTN, CWC22, CWC27, CWF19L1, CXXC1, DAP3,
DARS1, DAZAP1, DBR1, DCAF1, DDB1, DDOST, DDRGK1, DDX1, DDX17, DDX18, DDX21, DDX23, DDX27, DDX28, DDX39B, DDX3X, DDX3Y, DDX42, DDX46, DDX47, DDX5, DDX50, DDX54, DDX55, DDX56,
DDX6, DECR1, DGKE, DGKG, DGKH, DGKZ, DHCR24, DHRS2, DHX15, DHX16, DHX38, DHX9, DIS3, DKC1, DMD, DNAH3, DNAJC13, DNAJC9, DRG1, DTYMK, DUS3L, DYDC1, DYNLL1, EEF1A2, EEF1B2,
EEF1D, EEF1G, EFTUD2, EHHADH, EIF2B2, EIF2B4, EIF2S1, EIF2S2, EIF2S3, EIF3A, EIF3B, EIF3C, EIF3D, EIF3E, EIF3F, EIF3G, EIF3H, EIF3I, EIF3K, EIF3L, EIF3M, EIF4A1, EIF4B, EIF4E, EIF4G1,
EIF4H, EIF5B, ELAVL1, EMD, EMG1, EML4, ENY2, EPAS1, EPB41L1, EPB41L2, EPB41L3, EPRS1, ERI1, ERP44, ESF1, ESYT1, ESYT2, EWSR1, EXOSC4, EXOSC5, EXOSC6, F7, FAM120A, FAR1, FARP1,
FASN, FASTKD2, FBL, FEN1, FGFBP1, FIP1L1, FLNA, FMR1, FN1, FUBP1, FUBP3, FUS, FXR1, G3BP1, G3BP2, GAR1, GEMIN5, GID8, GNL2, GNL3, GPATCH4, GPATCH8, GPKOW, GRWD1, GSN,
GTF2B, GTF2E2, GTF2I, GTF3C1, GTF3C2, GTF3C4, GTF3C5, GTPBP1, GTPBP10, GUF1, H1-0, H1-1, H1-10, H1-2, H1-4, H1-5, H2AC13, H2AX, H2BC17, H3-3A, H4C6, HACD3, HADHA, HADHB, HARS2,
HCFC1, HDAC2, HDLBP, HEXIM1, HEXIM2, HKDC1, HMGB1, HMGB2, HMGB3, HMGXB4, HNF4A, HNRNPA0, HNRNPA1, HNRNPA2B1, HNRNPA3, HNRNPAB, HNRNPC, HNRNPD, HNRNPDL, HNRNPF, HNRNPH1, HNRNPH3, HNRNPK, HNRNPL, HNRNPLL,
HNRNPM, HNRNPR, HNRNPU, HNRNPUL2, HP1BP3, HPSE, HS2ST1, HSD17B4, HSDL2, HSPA12A, HSPA1B, HSPA5, HSPA7, HSPA8, HSPA9, IARS1, IFI16, IGF2BP1, IGF2BP2, IGF2BP3, IK, ILF2, ILF3, IMP3, IMPDH2,
INA, IQGAP1, KANK1, KARS1, KCTD12, KCTD3, KDM6A, KHDRBS1, KHSRP, KIF2C, KIF3A, KMT2A, KMT2B, KMT2C, KMT2D, KPNA2, KPNB1, KTN1, LAD1, LAMA5, LAMB1, LARP1, LARP4, LARS1, LDHA,
LIG3, LIMA1, LIN7C, LRPPRC, LRRC47, LRRC59, LRRFIP1, LSM1, LSM14A, LSM14B, LSM2, LSM3, LSM6, LSM7, LUC7L, LUC7L2, LUC7L3, LYAR, LYZ, MAGT1, MAP1B, MAP3K1, MAP4, MARCKS, MARCKSL1,
MARK2, MARS1, MATR3, MCM3, MCM5, MDM2, ME2, MEA1, MEN1, MICU1, MICU2, MLLT3, MOGS, MPHOSPH10, MPRIP, MRM1, MRPL12, MRPL15, MRPL18, MRPL40, MRPL41, MRPL48, MRPL9, MRPS12, MRPS14,
MRPS15, MRPS16, MRPS17, MRPS18B, MRPS2, MRPS23, MRPS26, MRPS27, MRPS28, MRPS31, MRPS34, MRPS35, MRPS7, MRPS9, MSH2, MSH6, MTA2, MTDH, MTFMT, MTREX, MYBBP1A, MYH9, MYL6, MYO1C, NAA38,
NAE1, NAF1, NAP1L1, NARS1, NAT10, NCAPD3, NCOA6, NDUFS1, NELFA, NELFB, NELFCD, NELFE, NFATC2IP, NIPSNAP1, NME1, NME2, NMT1, NOA1, NOB1, NOC2L, NOC3L, NOC4L, NOLC1, NOM1, NONO,
NOP10, NOP14, NOP16, NOP53, NOP56, NOP9, NPLOC4, NPM1, NRDC, NRF1, NSUN2, NUCLEOLIN, NUDT21, NUMA1, NUP153, NXF1, OGT, OTX1, P4HB, PABPC1, PABPN1, PAGR1, PARP1, PAXIP1, PBXIP1,
PCBP1, PCBP2, PDF, PECR, PEG10, PEG3, PES1, PFAS, PGD, PHF5A, PIK3C2A, PIK3R2, PIP4K2A, PIP4K2B, PIP4K2C, PKM, PKP3, PLA1A, PLA2G12A, PLCD3, PLK1, PLOD1, PLRG1, PNN, PNO1,
PNPLA6, PNPT1, POLD1, POLR1A, POLR1C, POLR1E, POLR1G, POLR2A, POLR2B, POLR2C, POLR2E, POLR2H, POLR2I, POLR3A, POLR3C, POLR3D, POLRMT, POP1, POP5, POTEKP, PPIA, PPM1A, PPM1B, PPP1CA, PPP1R10,
PRKDC, PRMT1, PRMT5, PRP4K, PRPF19, PRPF3, PRPF31, PRPF4, PRPF6, PRPF8, PRRC2A, PRRC2C, PSIP1, PSPC1, PTBP1, PTCD3, PTCH2, PTRH2, PUF60, PUM3, PUS1, PUS7, PYCR3, QARS, QRICH2,
RANBP9, RARS1, RBBP4, RBBP5, RBFA, RBM10, RBM12, RBM14, RBM15, RBM17, RBM19, RBM26, RBM27, RBM3, RBM39, RBM42, RBMX, RCC1, RECQL, RFC1, RFC4, RGS3, RNMT, RNPS1, ROCK1,
RPL10, RPL15, RPL17, RPL18, RPL19, RPL21, RPL22, RPL23, RPL23A, RPL24, RPL26, RPL26L1, RPL27, RPL27A, RPL3, RPL31, RPL32, RPL35, RPL36, RPL36A, RPL38, RPL4, RPL5, RPL6, RPL7,
RPL7A, RPL8, RPLP1, RPLP2, RPN1, RPP30, RPS10, RPS11, RPS12, RPS13, RPS14, RPS15, RPS15A, RPS17, RPS18, RPS2, RPS23, RPS24, RPS25, RPS26, RPS27, RPS28, RPS29, RPS3, RPS3A,
RPS4X, RPS4Y1, RPS4Y2, RPS6, RPS7, RPS8, RPS9, RPSA, RRP12, RRS1, RSL1D1, RTCA, RTCB, RTRAF, S100A9, SAG, SAP18, SART1, SATB2, SCAF4, SCML1, SCOC, SCYL2, SDAD1, SERBP1,
SETD1A, SETD7, SF3A1, SF3A3, SF3B1, SF3B2, SF3B3, SF3B4, SF3B5, SFPQ, SGPL1, SLC1A3, SLC25A3, SLC27A2, SLC3A2, SLIRP, SLTM, SMARCA1, SMARCA5, SMARCC1, SMU1, SND1, SNRNP200, SNRNP70, SNRPA,
SNRPA1, SNRPB, SNRPB2, SNRPC, SNRPD1, SNRPD2, SNRPD3, SNRPE, SNU13, SOX15, SPATS2L, SPIN1, SREK1, SRP14, SRP9, SRPRA, SRPRB, SRRM1, SRRM2, SRRT, SRSF1, SRSF11, SRSF2, SRSF3, SRSF4,
SRSF5, SRSF6, SRSF7, SRSF9, SSB, SSBP1, SSR4, SSU72, STK38, STK38L, STRAP, STXBP5, SUB1, SUPT5H, SUPV3L1, SYNCRIP, SYNE1, TAF15, TAF2, TARDBP, TARS2, TBL2, TCOF1, TCP1, TECR,
TET2, TET3, TFAM, TFB2M, TFPI, THBS1, THNSL1, THRAP3, TIA1, TIAL1, TJP1, TJP2, TMEM109, TMEM214, TMOD3, TMPO, TOP1, TOX4, TRA2B, TRIM25, TRIM28, TRMT112, TRMT2A, TRMT6, TRMT61A,
TSLIG2, TSLIG3A, TSLIG3B, TSN, TSR1, TTN, TUBA1C, TUBA3C, TUBA4A, TUBB, TUFM, U2AF1, U2AF2, U2SURP, UBA3, UBA52, UBAP2L, UBB, UBC, UFL1, UIMC1, USP10, USP24, USP39, USP7,
UTP14A, UTP23, UTP3, UTY, VANGL1, VARS2, VIM, WDR26, WDR48, WDR5, WDR77, WDR82, XRCC5, XRCC6, XRN2, YBX1, YBX3, YES1, YTHDF2, YWHAB, YWHAE, YWHAG, YWHAH, YWHAQ, ZC3H11A,
ZC3H15, ZC3H18, ZC3H4, ZC3HAV1, ZCCHC3, ZFP91, ZFR, ZNF326, ZNF462, ZNF787, ZRANB2, ZYX

Gene set: DPY30
dpy-30 homolog (C. elegans). DPY30 is a component of a Set1-like multiprotein histone methyltransferase complex (Cho et al., 2007 [PubMed 17500065]).[supplied by OMIM, May 2008] (NCBI Entrez Gene Database, 84661)
Link: http://www.ncbi.nlm.nih.gov/gene/84661
